Organism: Danio rerio
Source: Alliance of Genome Resources disease annotations
Further genes annotated only to more specific terms: 2904
Evidence codes: IEA electronic annotation

Associated genes (87):
- acbd7 (acyl-CoA binding domain containing 7): implicated via orthology, IEA based on ACB1 (Sce)
- adipoqa (adiponectin, C1Q and collagen domain containing, a): marker via orthology, IEA based on ADIPOQ (Hsa)
- adipoqb (adiponectin, C1Q and collagen domain containing, b): marker via orthology, IEA based on ADIPOQ (Hsa)
- agt (angiotensinogen): implicated via orthology, IEA based on AGT (Hsa)
- apcs (amyloid P component, serum): marker via orthology, IEA based on CRP (Hsa)
- apoa4a (apolipoprotein A4 a): marker via orthology, IEA based on APOA4 (Hsa)
- apoa4b.1 (apolipoprotein A4 b, tandem duplicate 1): marker via orthology, IEA based on APOA4 (Hsa)
- apoa4b.2 (apolipoprotein A4 b, tandem duplicate 2): marker via orthology, IEA based on APOA4 (Hsa)
- apoa4b.3 (apolipoprotein A4 b, tandem duplicate 3): marker via orthology, IEA based on APOA4 (Hsa)
- apoba (apolipoprotein Ba): marker via orthology, IEA based on APOB (Hsa)
- apobb.1 (apolipoprotein Bb, tandem duplicate 1): marker via orthology, IEA based on APOB (Hsa)
- apobb.2 (apolipoprotein Bb, tandem duplicate 2): marker via orthology, IEA based on APOB (Hsa)
- arnt (aryl hydrocarbon receptor nuclear translocator): implicated via orthology, IEA based on aha-1 (Cel)
- arnt2 (aryl hydrocarbon receptor nuclear translocator 2): implicated via orthology, IEA based on aha-1 (Cel)
- ccl38.1 (chemokine (C-C motif) ligand 38, duplicate 1): marker via orthology, IEA based on CCL2 (Hsa)
- ccl38.6 (chemokine (C-C motif) ligand 38, duplicate 6): marker via orthology, IEA based on CCL2 (Hsa)
- ccnb1 (cyclin B1): implicated via orthology, IEA based on cyb-1 (Cel), cyb-2.1 (Cel), cyb-2.2 (Cel)
- ccnb2 (cyclin B2): implicated via orthology, IEA based on cyb-2.1 (Cel), cyb-2.2 (Cel)
- cd40lg (CD40 ligand): marker via orthology, IEA based on CD40LG (Hsa)
- cfh (complement factor H): implicated via orthology, IEA based on CFH (Hsa)
- cfhl1 (complement factor H like 1): implicated via orthology, IEA based on CFH (Hsa)
- cfhl2 (complement factor H like 2): implicated via orthology, IEA based on CFH (Hsa)
- crp3 (C-reactive protein 3): marker via orthology, IEA based on CRP (Hsa)
- crp4 (C-reactive protein 4): marker via orthology, IEA based on CRP (Hsa)
- crp5 (c-reactive protein, pentraxin-related 5): marker via orthology, IEA based on CRP (Hsa)
- crp6 (C-reactive protein 6): marker via orthology, IEA based on CRP (Hsa)
- crp7 (C-reactive protein 7): marker via orthology, IEA based on CRP (Hsa)
- dbi (diazepam binding inhibitor, acyl-CoA binding protein): implicated via orthology, IEA based on ACB1 (Sce)
- ddah1 (dimethylarginine dimethylaminohydrolase 1): implicated via orthology, IEA based on DDAH1 (Hsa)
- dll4 (delta like canonical Notch ligand 4): marker via orthology, IEA based on DLL4 (Hsa)
- eef1g (eukaryotic translation elongation factor 1 gamma): implicated via orthology, IEA based on eef-1G (Cel)
- enpp1 (ectonucleotide pyrophosphatase/phosphodiesterase 1): implicated via orthology, IEA based on ENPP1 (Hsa)
- epas1a (endothelial PAS domain protein 1a): implicated via orthology, IEA based on hif-1 (Cel)
- epas1b (endothelial PAS domain protein 1b): implicated via orthology, IEA based on hif-1 (Cel)
- epx (eosinophil peroxidase): implicated via orthology, IEA based on MPO (Hsa)
- fgb (fibrinogen beta chain): implicated via orthology, IEA based on FGB (Hsa)
- fto (FTO alpha-ketoglutarate dependent dioxygenase): implicated via orthology, IEA based on FTO (Hsa)
- ghrl (ghrelin and obestatin prepropeptide): marker via orthology, IEA based on GHRL (Hsa)
- gipr (gastric inhibitory polypeptide receptor): implicated via orthology, IEA based on GIPR (Hsa)
- gnb1a (G protein subunit beta 1a): implicated via orthology, IEA based on gpb-1 (Cel)
- gnb1b (G protein subunit beta 1b): implicated via orthology, IEA based on gpb-1 (Cel)
- gnb2 (G protein subunit beta 2): implicated via orthology, IEA based on gpb-1 (Cel)
- gnb3a (G protein subunit beta 3a): implicated via orthology, IEA based on gpb-1 (Cel)
- gnb3b (G protein subunit beta 3b): implicated via orthology, IEA based on gpb-1 (Cel)
- gnb4a (G protein subunit beta 4a): implicated via orthology, IEA based on gpb-1 (Cel)
- gpx1a (glutathione peroxidase 1a): implicated via orthology, IEA based on GPX1 (Hsa)
- gpx1b (glutathione peroxidase 1b): implicated via orthology, IEA based on GPX1 (Hsa)
- gpx3 (glutathione peroxidase 3): marker via orthology, IEA based on GPX3 (Hsa)
- gstt1a (glutathione S-transferase theta 1a): implicated via orthology, IEA based on GSTT1 (Hsa)
- gstt1b (glutathione S-transferase theta 1b): implicated via orthology, IEA based on GSTT1 (Hsa)
- gys1 (glycogen synthase 1 (muscle)): implicated via orthology, IEA based on GYS1 (Hsa)
- hif1aa (hypoxia inducible factor 1 subunit alpha a): implicated via orthology, IEA based on hif-1 (Cel)
- hif1ab (hypoxia inducible factor 1 subunit alpha b): implicated via orthology, IEA based on hif-1 (Cel)
- hif1al2 (hypoxia inducible factor 1 subunit alpha, like 2): implicated via orthology, IEA based on hif-1 (Cel)
- hp (haptoglobin): marker via orthology, IEA based on HP (Hsa)
- hsp70.1 (heat shock cognate 70-kd protein, tandem duplicate 1): marker via orthology, IEA based on HSPA1A (Hsa)
- hsp70.3 (heat shock cognate 70-kd protein, tandem duplicate 3): marker via orthology, IEA based on HSPA1A (Hsa)
- hsp70l (heat shock cognate 70-kd protein, like): marker via orthology, IEA based on HSPA1A (Hsa)
- hsp90aa1.1 (heat shock protein 90 alpha family class A member 1, tandem duplicate 1): implicated via orthology, IEA based on hsp-90 (Cel)
- hsp90aa1.2 (heat shock protein 90 alpha family class A member 1, tandem duplicate 2): implicated via orthology, IEA based on hsp-90 (Cel)
- hsp90ab1 (heat shock protein 90 alpha family class B member 1): implicated via orthology, IEA based on hsp-90 (Cel)
- hsp90b1 (heat shock protein 90 beta family member 1): implicated via orthology, IEA based on enpl-1 (Cel)
- hspa1b (heat shock protein family A (Hsp70) member 1B): marker via orthology, IEA based on HSPA1A (Hsa)
- kif6 (kinesin family member 6): implicated via orthology, IEA based on KIF6 (Hsa)
- lepr (leptin receptor): implicated via orthology, IEA based on Lepr (Rno)
- lipg (lipase G, endothelial type): implicated via orthology, IEA based on LIPG (Hsa)
- map2k1 (mitogen-activated protein kinase kinase 1): implicated via orthology, IEA based on MAP2K1 (Hsa)
- mapk11 (mitogen-activated protein kinase 11): implicated via orthology, IEA based on pmk-1 (Cel), pmk-2 (Cel)
- mapk12a (mitogen-activated protein kinase 12a): implicated via orthology, IEA based on pmk-1 (Cel), pmk-2 (Cel)
- mapk12b (mitogen-activated protein kinase 12b): implicated via orthology, IEA based on pmk-1 (Cel), pmk-2 (Cel)
- mapk14a (mitogen-activated protein kinase 14a): implicated via orthology, IEA based on pmk-1 (Cel), pmk-2 (Cel)
- mapk14b (mitogen-activated protein kinase 14b): implicated via orthology, IEA based on pmk-1 (Cel), pmk-2 (Cel)
- mpx (myeloid-specific peroxidase): implicated via orthology, IEA based on MPO (Hsa)
- mthfr (methylenetetrahydrofolate reductase (NAD(P)H)): implicated via orthology, IEA based on MTHFR (Hsa)
- ndufb5 (NADH:ubiquinone oxidoreductase subunit B5): marker via orthology, IEA based on Ndufb5 (Rno)
- notch1a (notch receptor 1a): marker via orthology, IEA based on NOTCH1 (Hsa)
- notch1b (notch receptor 1b): marker via orthology, IEA based on NOTCH1 (Hsa)
- pparg (peroxisome proliferator-activated receptor gamma): implicated via orthology, IEA based on PPARG (Hsa)
- ppargc1a (peroxisome proliferator-activated receptor gamma, coactivator 1 alpha): implicated via orthology, IEA based on PPARGC1A (Hsa)
- ptgs2a (prostaglandin-endoperoxide synthase 2a): implicated via orthology, IEA based on PTGS2 (Hsa)
- ptgs2b (prostaglandin-endoperoxide synthase 2b): implicated via orthology, IEA based on PTGS2 (Hsa)
- tlr9 (toll-like receptor 9): implicated via orthology, IEA based on TLR9 (Hsa)
- ubr1 (ubiquitin protein ligase E3 component n-recognin 1): implicated via orthology, IEA based on UBR1 (Hsa)
- usf1 (upstream transcription factor 1): implicated via orthology, IEA based on USF1 (Hsa)
- xdh (xanthine dehydrogenase): implicated via orthology, IEA based on XDH (Hsa)
- zgc:171775 (zgc:171775): implicated via orthology, IEA based on pmk-1 (Cel), pmk-2 (Cel)
- zic3 (zic family member 3 heterotaxy 1 (odd-paired homolog, Drosophila)): implicated via orthology, IEA based on ZIC3 (Hsa)

Disease: cardiovascular system disease
A disease of anatomical entity which occurs in the blood, heart, blood vessels or the lymphatic system that passes nutrients (such as amino acids and electrolytes), gases, hormones, blood cells or lymph to and from cells in the body to help fight diseases and help stabilize body temperature and pH to maintain homeostasis.
Identifier: DOID:1287
Synonyms: cardiovascular disease; cardiovascular diseases; disease of subdivision of hemolymphoid system
Parent terms: is a disease of anatomical entity
Child terms with annotated genes: autoimmune disease of cardiovascular system (150); cardiovascular organ benign neoplasm (85); heart disease (1971); cardiovascular cancer (44); vascular disease (2272); Cardiovascular Abnormalities (549)
